Organism: Danio rerio
Source: Gene Ontology annotations
Aspect: molecular function
Evidence codes: IBA biological aspect of ancestor

Genes annotated directly (1):
- slc16a3a (solute carrier family 16 member 3a): enables, IBA

GO term: lactate:proton symporter activity
Enables the transfer of a solute or solutes from one side of a membrane to the other according to the reaction: lactate (out) + H+ (out) = lactate (in) + H+ (in).
Identifier: GO:0015650
Synonyms: lactate:hydrogen porter activity; lactate:hydrogen symporter activity; lactate:proton porter activity
Parent terms: is a lactate transmembrane transporter activity; is a solute:proton symporter activity; is a secondary active monocarboxylate transmembrane transporter activity
